Organism: Candida albicans SC5314
Source: Gene Ontology annotations
Aspect: biological process
Evidence codes: IBA biological aspect of ancestor; IMP mutant phenotype

Genes annotated directly (6):
- PPR4: acts upstream of or within, IMP PMID:39073444
- MTG1 (putative GTPase): involved in, IBA
- AEP3: acts upstream of or within, IMP PMID:39073444
- PPR13: acts upstream of or within, IMP PMID:39073444
- PPR11: acts upstream of or within, IMP PMID:39073444
- PPR7: acts upstream of or within, IMP PMID:39073444

Further genes annotated to more specific terms (1):
CAALFM_C302290WA

GO term: regulation of mitochondrial translation
Any process that modulates the frequency, rate or extent of the chemical reactions and pathways resulting in the formation of proteins by the translation of mRNA in a mitochondrion.
Identifier: GO:0070129
Synonyms: regulation of mitochondrial protein anabolism; regulation of mitochondrial protein biosynthesis; regulation of mitochondrial protein formation; regulation of mitochondrial protein synthesis
Parent terms: is a regulation of translation; is a regulation of mitochondrial gene expression
Regulates: regulates mitochondrial translation
Child terms with annotated genes: positive regulation of mitochondrial translation (1)
